# gamma-tubulin complex binding

Organism: Arabidopsis thaliana
Source: Gene Ontology annotations
Aspect: molecular function
Evidence codes: IEA electronic annotation

Binding to a gamma-tubulin complex.

Genes annotated directly (1):
- NEDD1 (Transducin/WD40 repeat-like superfamily protein): enables, IEA

Identifier: GO:0140496
Parent terms: is a protein-containing complex binding
